Phenotype: viable (part 3 of 12)
Species: Saccharomyces cerevisiae S288C
Database: Saccharomyces Genome Database phenotype annotations
Description: The ability to grow under standard growth conditions. For S. cerevisiae, this means that visible colonies are formed from single cells on complete glucose medium (YPD) plates at 30 deg C under normal atmospheric conditions.
Identifier: APO:0000113
Parent terms: is a essentiality
Child terms with annotated genes: viable (doxorubicin) (1); viable (glucitol) (1); viable (calcium dichloride) (1)
Aspect: observable

Genes whose perturbation gives this phenotype, continued:
- PPH22: null, systematic mutation set PMID:12140549
- OAF1: null, systematic mutation set PMID:12140549
- IRC18: null, homozygous diploid, systematic mutation set PMID:11470404; null, systematic mutation set PMID:12140549
- PTC6 (type 2C protein phosphatase PTC6): null, classical genetics PMID:11967829; null, systematic mutation set PMID:12140549
- EMA35: null, systematic mutation set PMID:12140549
- MMS4: null, systematic mutation set PMID:12140549
- SNF5: null, systematic mutation set PMID:12140549
- ERF2: null, systematic mutation set PMID:12140549
- DDC1: null, systematic mutation set PMID:12140549
- RAD28: null, classical genetics PMID:11447599; null, systematic mutation set PMID:12140549
- YOL035C: null, systematic mutation set PMID:12140549
- YPL152W-A: null, systematic mutation set PMID:16510898
- SKI3: null, classical genetics PMID:2660461; null, systematic mutation set PMID:12140549; null, systematic mutation set PMID:15994967
- THI6: null, systematic mutation set PMID:12140549
- ICL1: null, systematic mutation set PMID:12140549
- RAM1: null, systematic mutation set PMID:12140549
- ORC2: unspecified, classical genetics PMID:19068484
- SWI6: null, systematic mutation set PMID:12140549; null, systematic mutation set PMID:20413493; null, classical genetics PMID:21147769
- SUP8: null, systematic mutation set PMID:24453985
- RPS14B: null, systematic mutation set PMID:12140549
- CIN5: null, systematic mutation set PMID:12140549
- YNCG0031W: null, systematic mutation set PMID:24453985
- RNP1: null, systematic mutation set PMID:12140549
- PUF6: null, systematic mutation set PMID:12140549
- YPL205C: null, systematic mutation set PMID:12140549
- YRR1: null, classical genetics PMID:11353088; null, systematic mutation set PMID:12140549
- FUR4: null, classical genetics PMID:3276521; null, systematic mutation set PMID:12140549
- DON1: null, homozygous diploid, systematic mutation set PMID:11470404; null, systematic mutation set PMID:12140549
- PPG1: null, classical genetics PMID:7678255; null, systematic mutation set PMID:12140549
- AIM19: null, systematic mutation set PMID:12140549
- MCY1: null, homozygous diploid, systematic mutation set PMID:11470404; null, systematic mutation set PMID:12140549
- LAP2: null, systematic mutation set PMID:12140549
- EMT5 (tRNA-Met): null, systematic mutation set PMID:24453985
- YMR057C: null, systematic mutation set PMID:12140549
- YCR023C: null, systematic mutation set PMID:12140549
- RPL38: null, systematic mutation set PMID:12140549; null, classical genetics, YPD PMID:22377630
- DAL82: null, systematic mutation set PMID:12140549
- SUB1: null, systematic mutation set PMID:12140549; null, classical genetics PMID:15199162
- NDJ1: null, classical genetics PMID:10028187; null, systematic mutation set PMID:12140549
- BUD3: null, systematic mutation set PMID:12140549
- PMD1: null, systematic mutation set PMID:12140549
- RTC4: null, systematic mutation set PMID:12140549
- BUD13: null, systematic mutation set PMID:12140549; null, systematic mutation set PMID:16738408
- MIC27: null, systematic mutation set PMID:12140549
- RUP1: null, systematic mutation set PMID:12140549
- ATG7: null, systematic mutation set PMID:12140549
- MAF1: null, systematic mutation set PMID:12140549
- WHI3: null, classical genetics PMID:11290704; overexpression, classical genetics, YEP raffinose galactose PMID:11290704; null, systematic mutation set PMID:12140549
- RBH1: null, systematic mutation set PMID:12140549
- ZDS2: null, classical genetics PMID:8816438; null, systematic mutation set PMID:12140549
- NHP10: null, systematic mutation set PMID:12140549
- YER134C: null, systematic mutation set PMID:12140549
- YNL319W: null, systematic mutation set PMID:12140549
- YGL081W: null, homozygous diploid, systematic mutation set PMID:11470404; null, systematic mutation set PMID:12140549; null, classical genetics PMID:12760057
- CGI121: null, systematic mutation set PMID:12140549
- YNCC0014W: null, systematic mutation set PMID:24453985
- SKG3: null, systematic mutation set PMID:12140549
- DBF2: null, systematic mutation set PMID:12140549
- IES2: null, classical genetics PMID:10029995; null, systematic mutation set PMID:12140549
- VPS55: null, classical genetics PMID:12006663
- YKL162C: null, systematic mutation set PMID:12140549
- LOS1: null, systematic mutation set PMID:12140549
- PAU2: null, systematic mutation set PMID:12140549
- YNCK0007W: null, systematic mutation set PMID:24453985
- RIM21: null, systematic mutation set PMID:12140549
- LAM5: null, systematic mutation set PMID:12140549
- ALK1: null, systematic mutation set PMID:12140549; null, classical genetics PMID:16855400
- JIP3: null, systematic mutation set PMID:12140549
- MTD1: null, systematic mutation set PMID:12140549
- MDM35: null, systematic mutation set PMID:12140549
- YIL055C: null, homozygous diploid, systematic mutation set PMID:11470404; null, systematic mutation set PMID:12140549
- KCC4: null, systematic mutation set PMID:12140549
- UGA3: null, systematic mutation set PMID:12140549
- YBR300C: null, systematic mutation set PMID:12140549
- FET5: null, systematic mutation set PMID:12140549
- HOS1: null, classical genetics PMID:11069890; null, systematic mutation set PMID:12140549
- ATG26: null, systematic mutation set PMID:12140549; null, classical genetics, nitrogen starvation, nonessential for autophagy; viable after 3 day nitrogen starvation followed by transfer to rich medi PMID:32693712
- RAD9: null, systematic mutation set PMID:12140549; null, classical genetics PMID:16199065
- CLB4: null, classical genetics PMID:1387566; null, systematic mutation set PMID:12140549
- YDL159W-A: null, systematic mutation set PMID:16510898
- ECM1 (Ecm1p): null, systematic mutation set PMID:12140549
- YMR175W-A: null, systematic mutation set PMID:16510898
- YCL007C: null, systematic mutation set PMID:12140549
- DAS2: null, classical genetics PMID:10649455; null, systematic mutation set PMID:12140549
- DNF2: null, systematic mutation set PMID:12140549
- AIM41: null, systematic mutation set PMID:12140549
- MRP21: null, systematic mutation set PMID:12140549
- MET32 (Met32p): null, systematic mutation set PMID:12140549
- YNCO0018W: null, systematic mutation set PMID:24453985
- COY1: null, systematic mutation set PMID:12140549
- RAD4: null, systematic mutation set PMID:12140549
- PER33: null, systematic mutation set PMID:12140549
- HIS3: null, systematic mutation set PMID:12140549
- FPK1: null, systematic mutation set PMID:12140549
- BEM2: null, systematic mutation set PMID:12140549
- COQ8: null, classical genetics PMID:1648478
- ACS1 (acetate--CoA ligase 1): null, systematic mutation set PMID:12140549
- YPT32: null, classical genetics PMID:8978673; null, systematic mutation set PMID:12140549
- SPO16: null, homozygous diploid, systematic mutation set PMID:11470404; null, systematic mutation set PMID:12140549
- RIC1: null, systematic mutation set PMID:12140549
- FPT1: null, classical genetics PMID:10375630; null, systematic mutation set PMID:12140549
- SCJ1: null, classical genetics PMID:9148890; null, systematic mutation set PMID:12140549
- FMP25: null, systematic mutation set PMID:12140549
- VBA5: null, systematic mutation set PMID:12140549
- GOS1: null, systematic mutation set PMID:12140549
- RAD55: null, systematic mutation set PMID:12140549
- CMG1: null, systematic mutation set PMID:12140549
- MET7: null, classical genetics, medium supplemented with methionine, requires methionine supplementation for viability PMID:11223131; null, systematic mutation set PMID:12140549
- LYS21: null, systematic mutation set PMID:12140549
- SPS18: null, homozygous diploid, systematic mutation set PMID:11470404; null, systematic mutation set PMID:12140549
- RSF2: null, systematic mutation set PMID:12140549
- SRP102 (Signal recognition particle receptor subunit beta): null, systematic mutation set PMID:20413493
- MAK10: null, systematic mutation set PMID:12140549
- CYB2: null, systematic mutation set PMID:12140549
- YLR345W: null, systematic mutation set PMID:12140549
- YDR433W: null, systematic mutation set PMID:12140549
- SNZ1: null, systematic mutation set PMID:12140549
- YRF1-6 (Y' element ATP-dependent helicase protein 1 copy 6): null, systematic mutation set PMID:12140549
- YOR293C-A: null, systematic mutation set PMID:16510898
- YDL241W: null, systematic mutation set PMID:12140549
- YGR204C-A: null, systematic mutation set PMID:16510898
- YMR172C-A: null, systematic mutation set PMID:12140549
- ALR2: null, classical genetics PMID:9430719; null, systematic mutation set PMID:12140549
- ATG34: null, systematic mutation set PMID:12140549; null, classical genetics, nitrogen starvation, nonessential for autophagy; viable after 3 day nitrogen starvation followed by transfer to rich medi PMID:32693712
- VPH2: null, systematic mutation set PMID:12140549
- ADH1: null, systematic mutation set PMID:12140549
- SKY1: null, systematic mutation set PMID:12140549; null, systematic mutation set PMID:15994967
- HFL1: null, systematic mutation set PMID:12140549
- ASF1: null, systematic mutation set PMID:12140549; null, classical genetics PMID:15542840
- YPT7 (Rab family GTPase YPT7): null, systematic mutation set PMID:12140549
- SAP30: null, systematic mutation set PMID:12140549
- RPS27A: null, classical genetics PMID:9271380; null, systematic mutation set PMID:12140549
- YPL039W: null, systematic mutation set PMID:12140549
- RPL31B: null, systematic mutation set PMID:12140549
- SEC3: null, classical genetics PMID:9247645; null, classical genetics, synthetic complete medium (SC), form slow growing colonies on SC medium PMID:12960429
- EAF3: null, systematic mutation set PMID:12140549
- YMC1: null, systematic mutation set PMID:12140549
- GRE2: null, systematic mutation set PMID:12140549; null, classical genetics PMID:16598690
- MID2: null, systematic mutation set PMID:12140549
- VPS51: null, classical genetics PMID:10375630; null, systematic mutation set PMID:12140549
- INP52: null, classical genetics PMID:9438131; null, classical genetics PMID:9560389; null, systematic mutation set PMID:12140549
- SNT1: null, systematic mutation set PMID:12140549
- GFD2: null, systematic mutation set PMID:12140549; null, classical genetics PMID:11274415
- SUP17: null, systematic mutation set PMID:24453985
- MND1: null, homozygous diploid, systematic mutation set PMID:11470404
- YNCM0018C: null, systematic mutation set PMID:24453985
- YJL211C: null, systematic mutation set PMID:12140549
- LEC1: null, systematic mutation set PMID:12140549
- NCE102: null, systematic mutation set PMID:12140549
- SLG1: null, systematic mutation set PMID:12140549
- GMC1: null, homozygous diploid, systematic mutation set PMID:11470404; null, systematic mutation set PMID:12140549
- DUS1: null, systematic mutation set PMID:12140549
- MLC2: null, systematic mutation set PMID:12140549; null, classical genetics PMID:19109423
- VAC8: null, systematic mutation set PMID:12140549
- BAG7: null, systematic mutation set PMID:12140549
- MOG1: null, systematic mutation set PMID:12140549
- AMD1: reduction of function, classical genetics PMID:2690949; null, systematic mutation set PMID:12140549
- YOR248W: null, systematic mutation set PMID:12140549
- YMR230W-A: null, systematic mutation set PMID:16510898
- SWP82: null, systematic mutation set PMID:12140549; null, classical genetics PMID:16204215
- MNN14: null, systematic mutation set PMID:12140549
- MCR1: null, classical genetics PMID:10773443; null, systematic mutation set PMID:12140549
- YNCP0019W (tRNA-Asn): null, systematic mutation set PMID:24453985
- SIP18: null, systematic mutation set PMID:12140549
- YFL019C: null, systematic mutation set PMID:12140549
- HSP31: null, systematic mutation set PMID:12140549
- YMR209C: null, systematic mutation set PMID:12140549
- MFB1: null, systematic mutation set PMID:12140549
- HRK1: null, classical genetics PMID:9639312; null, homozygous diploid, systematic mutation set PMID:11470404; null, systematic mutation set PMID:12140549
- BUD31: null, systematic mutation set PMID:12140549
- POR2: null, systematic mutation set PMID:12140549
- PFA3 (palmitoyltransferase PFA3): null, classical genetics PMID:9544246; null, systematic mutation set PMID:12140549
- SRB2: null, systematic mutation set PMID:12140549
- APM1: null, systematic mutation set PMID:12140549
- HIS2: null, systematic mutation set PMID:12140549
- TOS6: null, systematic mutation set PMID:12140549
- NAP1: null, systematic mutation set PMID:12140549
- YLR279W: null, systematic mutation set PMID:12140549
- YBT1: null, systematic mutation set PMID:12140549
- NSR1: null, classical genetics PMID:11452019; null, systematic mutation set PMID:12140549
- HIR3: null, systematic mutation set PMID:12140549
- VMA1: null, systematic mutation set PMID:12140549
- RPL1B (60S ribosomal protein uL1 RPL1B): null, systematic mutation set PMID:12140549
- YBR220C: null, systematic mutation set PMID:12140549
- ASE1: null, systematic mutation set PMID:12140549
- YJL107C: null, systematic mutation set PMID:12140549
- RDL1 (thiosulfate sulfurtransferase RDL1): null, systematic mutation set PMID:12140549
- NUP133: null, classical genetics PMID:10375630; null, systematic mutation set PMID:12140549
- BNI5: null, classical genetics, no obvious phenotypes observed for null mutant in FY1679, W303, or CEN.PK2 backgrounds PMID:10028186; null, systematic mutation set PMID:12140549
- MSH3: null, systematic mutation set PMID:12140549
- YNCE0004C: null, systematic mutation set PMID:24453985
- CYM1: null, systematic mutation set PMID:12140549; null, classical genetics PMID:21621546
- FIG2: null, systematic mutation set PMID:12140549
- PSP2: null, homozygous diploid, systematic mutation set PMID:11470404; null, systematic mutation set PMID:12140549
- SRL4: null, homozygous diploid, systematic mutation set PMID:11470404; null, systematic mutation set PMID:12140549
- MRP8: null, systematic mutation set PMID:12140549
- MCH5: null, classical genetics PMID:10407273; null, systematic mutation set PMID:12140549
- CAN1: null, systematic mutation set PMID:12140549
- APJ1: null, systematic mutation set PMID:12140549; null, homozygous diploid PMID:19828623
- ATP4: null, systematic mutation set PMID:12140549
- KHA1: null, systematic mutation set PMID:12140549
- AHK1: null, systematic mutation set PMID:12140549
- CHL1: null, systematic mutation set PMID:12140549
- RTS3 (Rts3p): null, systematic mutation set PMID:12140549
- VMR1: null, systematic mutation set PMID:12140549
- SHB17: null, systematic mutation set PMID:12140549
- AGE2: null, systematic mutation set PMID:12140549
- YGL214W: null, systematic mutation set PMID:12140549; null, systematic mutation set PMID:15994967
- YKL162C-A: null, systematic mutation set PMID:12140549
- RPL7B: null, systematic mutation set PMID:12140549
- LYS20: null, systematic mutation set PMID:12140549
- CAF40: null, systematic mutation set PMID:12140549
- MAE1: null, classical genetics PMID:10095102; null, systematic mutation set PMID:12140549
- YPK3: null, systematic mutation set PMID:12140549
- CBP4: null, systematic mutation set PMID:12140549
- YNCO0012C: null, systematic mutation set PMID:24453985
- PCS60: null, systematic mutation set PMID:12140549
- VMA22: null, systematic mutation set PMID:12140549
- FIG4: null, systematic mutation set PMID:12140549
- IMT1: null, classical genetics PMID:2664453
- BCH1: null, systematic mutation set PMID:12140549
- REV1 (deoxycytidyl transferase): null, systematic mutation set PMID:12140549
- PSK1: null, classical genetics PMID:8144453; null, systematic mutation set PMID:12140549
- RPS14A: null, systematic mutation set PMID:12140549
- STI1: null, systematic mutation set PMID:12140549
- SYM1: null, systematic mutation set PMID:12140549
- TRS85: null, homozygous diploid, systematic mutation set PMID:11470404; null, systematic mutation set PMID:12140549
- GLO1: null, classical genetics PMID:9261170; null, classical genetics PMID:6343368; null, systematic mutation set PMID:12140549
- FHN1: null, homozygous diploid, systematic mutation set PMID:11470404; null, systematic mutation set PMID:12140549
- CSS3: null, systematic mutation set PMID:12140549
- BNI4 (Bni4p): null, classical genetics PMID:10953080; null, systematic mutation set PMID:12140549
- SWT21: null, homozygous diploid, systematic mutation set PMID:11470404; null, systematic mutation set PMID:12140549
- ESBP6: null, systematic mutation set PMID:12140549
- MAD3: null, systematic mutation set PMID:12140549
- ASN2: null, systematic mutation set PMID:12140549
- RPL16B: null, systematic mutation set PMID:12140549
- MDR1: null, systematic mutation set PMID:12140549
- PEX12: null, classical genetics PMID:11370741; null, systematic mutation set PMID:12140549
- FAU1: null, systematic mutation set PMID:12140549
- FRE5: null, systematic mutation set PMID:12140549
- RNH201: null, classical genetics PMID:10649453; null, systematic mutation set PMID:12140549
- KES1: null, classical genetics PMID:11238399; null, systematic mutation set PMID:12140549
- YMR316C-A: null, systematic mutation set PMID:12140549
- YNL203C: null, homozygous diploid, systematic mutation set PMID:11470404; null, systematic mutation set PMID:12140549
- MTQ2: null, systematic mutation set PMID:12140549
- DLD1: null, systematic mutation set PMID:12140549
- AVT2: null, systematic mutation set PMID:12140549
- FLO8: null, systematic mutation set PMID:12140549
- VIR1: null, systematic mutation set PMID:12140549
- ARP7: null, classical genetics PMID:9726966; null, classical genetics PMID:9844636
- SNO2 (putative pyridoxal 5'-phosphate synthase): null, systematic mutation set PMID:12140549
- SCR1 (ncRNA): null, classical genetics, extremely slow growth with colonies appearing after 7-10 days at 30 deg C PMID:1655273
- YIL032C: null, systematic mutation set PMID:12140549
- RRG8 (Rrg8p): null, systematic mutation set PMID:12140549
- UBP5: null, systematic mutation set PMID:12140549
- LST4: null, systematic mutation set PMID:12140549
- GLR1: null, systematic mutation set PMID:12140549
- PKR1 (Pkr1p): null, systematic mutation set PMID:12140549
- GMC2: null, homozygous diploid, systematic mutation set PMID:11470404; null, systematic mutation set PMID:12140549
- ITT1: null, systematic mutation set PMID:12140549; null, classical genetics PMID:11274415
- YDR248C: null, systematic mutation set PMID:12140549
- YDL124W: null, classical genetics PMID:11306085; null, systematic mutation set PMID:12140549
- MEP2: null, systematic mutation set PMID:12140549
- ATH1: null, systematic mutation set PMID:12140549
- TGL2: null, systematic mutation set PMID:12140549
- FUR1: null, classical genetics PMID:2189783; null, classical genetics, media was supplemented with uracil and uridine, growth of the null requires media supplementation PMID:18832321; null, classical genetics, non-essential when prototrophic for uracil (URA3) but essential when deficient in uracil biosynthesi PMID:29632376
- POL4 (DNA-directed DNA polymerase IV): null, systematic mutation set PMID:12140549; null, classical genetics PMID:16219787; null, homozygous diploid PMID:16219787
- YOR053W: null, systematic mutation set PMID:12140549
- HPM1: null, systematic mutation set PMID:12140549
- RPS29A: null, systematic mutation set PMID:12140549
- GIM4: null, classical genetics PMID:9463374; null, systematic mutation set PMID:12140549
- SPG1 (Spg1p): null, systematic mutation set PMID:12140549
- IRC6 (Irc6p): null, systematic mutation set PMID:12140549
- YCL075W: null, systematic mutation set PMID:12140549
- YOL162W: null, systematic mutation set PMID:12140549
- YIL025C: null, systematic mutation set PMID:12140549
- OXA1: null, systematic mutation set PMID:12140549
- VPS38: null, systematic mutation set PMID:12140549
- ERV15: null, classical genetics PMID:10407271; null, systematic mutation set PMID:12140549
- SSK22: null, systematic mutation set PMID:12140549
- PUB1: null, classical genetics PMID:8341595; null, systematic mutation set PMID:12140549
- YNL324W: null, systematic mutation set PMID:12140549
- SAP185: null, systematic mutation set PMID:12140549
- GBP2: null, systematic mutation set PMID:12140549
- MKT1: null, systematic mutation set PMID:12140549
- EGD1: null, classical genetics PMID:1448098; null, systematic mutation set PMID:12140549
- SNO4: null, systematic mutation set PMID:12140549
- TVS1: null, homozygous diploid, systematic mutation set PMID:11470404; null, systematic mutation set PMID:12140549
- ARO8 (bifunctional 2-aminoadipate transaminase/aromatic-amino-acid:2-oxoglutarate transaminase): null, classical genetics PMID:9491083; null, systematic mutation set PMID:12140549
- YNCB0018W (tRNA-Glu): null, systematic mutation set PMID:24453985
- ATE1: null, systematic mutation set PMID:12140549
- MRX11 (Mrx11p): null, systematic mutation set PMID:12140549
- SUT2: null, systematic mutation set PMID:12140549
- ERG2: null, systematic mutation set PMID:12140549
- LDS1: null, homozygous diploid, systematic mutation set PMID:11470404; null, systematic mutation set PMID:12140549
- IML3: null, systematic mutation set PMID:12140549
- SDS3: null, systematic mutation set PMID:12140549
- MRT4: null, systematic mutation set PMID:12140549; null, classical genetics PMID:19797079
- YNR014W: null, systematic mutation set PMID:12140549
- SRP101: null, systematic mutation set PMID:20413493
- SRY1: null, systematic mutation set PMID:12140549
- SET1: null, homozygous diploid, systematic mutation set PMID:11470404; null, classical genetics PMID:11752412
- PDR11: null, systematic mutation set PMID:12140549
- ADE16: null, systematic mutation set PMID:12140549
- SIP1: null, systematic mutation set PMID:12140549
- PEX39: null, classical genetics, originally considered essential but misannotated start resulted in disruption of function of neighbo PMID:29632376
- MIC19: null, systematic mutation set PMID:12140549
- BSD2: null, systematic mutation set PMID:12140549
- YCL001W-B: null, systematic mutation set PMID:16510898
- EFM4: null, systematic mutation set PMID:12140549
- POT1: null, systematic mutation set PMID:12140549
- TVP38: null, classical genetics PMID:10375630; null, systematic mutation set PMID:12140549
- CRN1: null, systematic mutation set PMID:12140549
- YDR209C: null, systematic mutation set PMID:12140549
- YNCM0010W: null, systematic mutation set PMID:24453985
- HIS6: null, systematic mutation set PMID:12140549
- PUT3: null, systematic mutation set PMID:12140549
- CMK1: null, systematic mutation set PMID:12140549
- APL5: null, systematic mutation set PMID:12140549
- SIF2: null, systematic mutation set PMID:12140549
- SHY1: null, systematic mutation set PMID:12140549
- YHL026C: null, systematic mutation set PMID:12140549
- ECM34: null, systematic mutation set PMID:12140549
- YBL065W: null, systematic mutation set PMID:12140549
- HIS4: null, systematic mutation set PMID:12140549
- SNR53: null, classical genetics PMID:10024243
- BRR1: null, systematic mutation set PMID:12140549
- LYS2 (L-aminoadipate-semialdehyde dehydrogenase): null, systematic mutation set PMID:12140549
- DYN2: null, classical genetics PMID:8628245; null, systematic mutation set PMID:12140549
- PRM3: null, homozygous diploid, systematic mutation set PMID:11470404; null, systematic mutation set PMID:12140549
- YMR084W: null, systematic mutation set PMID:12140549
- YIL014C-A: null, systematic mutation set PMID:12140549
- CMI7: null, systematic mutation set PMID:16510898
- VBA4: null, systematic mutation set PMID:12140549
- MDM34: null, systematic mutation set PMID:12140549
- GTF1: null, systematic mutation set PMID:12140549
- SER1: null, systematic mutation set PMID:12140549
- DGR1: null, systematic mutation set PMID:16510898
- SSE1: null, systematic mutation set PMID:12140549
- VID30 (glucose-induced degradation complex subunit VID30): null, systematic mutation set PMID:12140549
- CUR1: null, systematic mutation set PMID:12140549
- RAD61: null, classical genetics PMID:10649455; null, systematic mutation set PMID:12140549
- MVB12: null, systematic mutation set PMID:12140549
- ERJ5 (Erj5p): null, systematic mutation set PMID:12140549
- RIM4: null, homozygous diploid, systematic mutation set PMID:11470404; null, systematic mutation set PMID:12140549
- YCR049C: null, systematic mutation set PMID:12140549
- EMC3 (ER membrane complex subunit EMC3): null, systematic mutation set PMID:12140549
- VMA2: null, systematic mutation set PMID:12140549
- MRP2: null, systematic mutation set PMID:12140549
- TPM1: null, classical genetics PMID:2649250; null, systematic mutation set PMID:12140549
- YJR149W: null, systematic mutation set PMID:12140549
- YHR175W-A: null, systematic mutation set PMID:16510898
- TAD1: null, systematic mutation set PMID:12140549
- MEF2: null, systematic mutation set PMID:12140549
- RSN1: null, systematic mutation set PMID:12140549
- FYV1: null, homozygous diploid, systematic mutation set PMID:11470404; null, systematic mutation set PMID:12140549
- MRPL17: null, systematic mutation set PMID:12140549
- PCL9: null, systematic mutation set PMID:12140549
- RFS1: null, systematic mutation set PMID:12140549
- PDX3 (pyridoxamine-phosphate oxidase PDX3): null, classical genetics PMID:7896706; null, systematic mutation set PMID:12140549
- YNL042W-B: null, systematic mutation set PMID:16510898
- RGD1: null, homozygous diploid, systematic mutation set PMID:11470404; null, systematic mutation set PMID:12140549
- SAT4: null, systematic mutation set PMID:12140549
- YMR206W: null, systematic mutation set PMID:12140549
- ROM1: null, classical genetics PMID:8641285; null, systematic mutation set PMID:12140549; null, classical genetics PMID:16087742
- SUT1: null, systematic mutation set PMID:12140549
- HGH1: null, classical genetics PMID:9818723; null, systematic mutation set PMID:12140549
- URK1: null, systematic mutation set PMID:12140549
- RIM1: null, classical genetics PMID:1324172; null, systematic mutation set PMID:12140549
- ERV29: null, systematic mutation set PMID:12140549; null, classical genetics PMID:12489128; null, classical genetics PMID:11274415
- RCN1 (Rcn1p): null, systematic mutation set PMID:12140549
- SCW10: null, systematic mutation set PMID:12140549
- YCP4: null, systematic mutation set PMID:12140549
- BRE1: null, systematic mutation set PMID:12140549
- YMR031W-A: null, systematic mutation set PMID:12140549
- YNCL0032C: null, systematic mutation set PMID:24453985
- GLC8: null, systematic mutation set PMID:12140549
- YFL051C: null, systematic mutation set PMID:12140549
- RPL14A: null, systematic mutation set PMID:12140549
- SBE2: null, systematic mutation set PMID:12140549
- UBC8: null, systematic mutation set PMID:12140549
- NUM1: null, systematic mutation set PMID:12140549
- BUL1: null, systematic mutation set PMID:12140549; null, systematic mutation set PMID:15994967
- YOR296W: null, systematic mutation set PMID:12140549
- RIT1: null, systematic mutation set PMID:12140549
- HFA1: null, systematic mutation set PMID:12140549
- YME2: null, systematic mutation set PMID:12140549
- VBA1: null, systematic mutation set PMID:12140549; null, classical genetics PMID:15572352
- SNR76: null, classical genetics PMID:10024243
- YNL043C: null, systematic mutation set PMID:12140549
- EMT2: null, systematic mutation set PMID:24453985
- BNA4 (kynurenine 3-monooxygenase): null, systematic mutation set PMID:12140549
- MBR1: null, systematic mutation set PMID:12140549
- TMN3 (Tmn3p): null, systematic mutation set PMID:12140549
- SPI1: null, systematic mutation set PMID:12140549
- YMD8: null, systematic mutation set PMID:12140549
- YGL159W (uncharacterized protein): null, systematic mutation set PMID:12140549; null, classical genetics PMID:11788967
- EMP65: null, systematic mutation set PMID:12140549
- PBP4: null, systematic mutation set PMID:12140549; null, classical genetics PMID:15121841
- PTR3: null, classical genetics PMID:9701822; null, classical genetics PMID:11154269; null, classical genetics, non-essential when prototrophic for leucine (LEU2) but essential when deficient in leucine biosynthe PMID:29632376
- SNC2: null, classical genetics PMID:8374953; null, systematic mutation set PMID:12140549
- GPC1 (glycerophosphocholine acyltransferase): null, systematic mutation set PMID:12140549
- SPT2 (Spt2p): null, systematic mutation set PMID:12140549
- CYC3: null, systematic mutation set PMID:12140549
- BRE4: null, systematic mutation set PMID:12140549
- YNCH0010C: null, systematic mutation set PMID:24453985
- HOG1: null, systematic mutation set PMID:12140549
- SCP1 (Scp1p): null, systematic mutation set PMID:12140549
- MDL1: null, classical genetics, no respiratory defect PMID:11251115; null, systematic mutation set PMID:12140549
- YLL059C: null, homozygous diploid, systematic mutation set PMID:11470404; null, systematic mutation set PMID:12140549
- CRT10: null, systematic mutation set PMID:12140549
- GPR1: null, classical genetics PMID:9388468; null, systematic mutation set PMID:12140549
- YAR1: null, systematic mutation set PMID:12140549
- SUF5: null, systematic mutation set PMID:24453985
- ATP2: null, systematic mutation set PMID:12140549
- RXT3: null, classical genetics, null also viable in FY1679 background PMID:11054825; null, homozygous diploid, systematic mutation set PMID:11470404; null, systematic mutation set PMID:12140549
- YHR086W-A (uncharacterized protein): null, systematic mutation set PMID:16510898
- FUS1: null, systematic mutation set PMID:12140549
- MIT1 (Mit1p): null, systematic mutation set PMID:12140549
- WSC4: null, systematic mutation set PMID:12140549
